Organism: Homo sapiens
Source: miEAA, miRTarBase mature

microRNAs (1):
- hsa-miR-1-3p

microRNA set: PSG6
